normal frequency of double-strand break repair via homologous recombination
Schizosaccharomyces pombe, PomBase single-locus phenotype annotations

A cellular process phenotype in which the frequency of occurrence of double-strand break repair via homologous recombination is normal (i.e. indistinguishable from wild type).

Identifier: FYPO:0005398
Synonyms: normal frequency of double-strand break repair via homologous recombination during vegetative growth; normal occurrence of double-strand break repair via homologous recombination
Parent terms: is a normal cellular process during vegetative growth

Genes whose perturbation gives this phenotype (1):
- pku70 (Ku domain protein Pku70): pku70delta (deletion, reporter gene assay) PMID:12628934; pku70delta (deletion, reporter gene assay) PMID:17936710
